Disease: common variable immunodeficiency 1
Species: Homo sapiens
Database: Rat Genome Database disease ontology annotations
Description: A common variable immunodeficiency that has material basis in homozygous mutation in the ICOS gene on chromosome 2q33.
Identifier: DOID:0081144
Synonyms: ANTIBODY DEFICIENCY DUE TO ICOS DEFECT; CVID1
Parent terms: is a autosomal recessive disease; is a common variable immunodeficiency
Evidence codes: IAGP association of genotype and phenotype

Genes annotated directly (3):
- ICOS (inducible T cell costimulator): IAGP from ClinVar; IAGP from OMIM; IAGP from ClinVar PMID:11343122; 4 more
- TNFRSF13B (TNF receptor superfamily member 13B): IAGP from ClinVar PMID:1600708; IAGP from ClinVar PMID:16007086
- NFKB2 (nuclear factor kappa B subunit 2): IAGP from ClinVar
